CTD Gene-Chemical Interactions
Organism: Homo sapiens
Source: Harmonizome
Chemical-gene interactions curated from literature

CASP1, IL1B, IL2, TLR4 (N-t-butyl-n'-tetradecyl-3-tetradecylaminopropionamidine)
ESR1 (2-amino-(1,6-dimethylfuro(3,2-e)imidazo(4,5-b))pyridine)
CASP3, FGFR3, PARP1 (20-O-(beta-D-glucopyranosyl)-20(S)-protopanaxadiol)
POLR2A, STAR (N-(2-(methylamino)ethyl)-5-isoquinolinesulfonamide)
CTNNB1, NOS2, PTGS2 (1-(4-chlorobenzoyl)-5-methoxy-2-1H-indole-3-acetic acid 3-(nitrooxymethyl)phenyl ester)
ELOVL6 (3-(3-cyclohexyl-1-(2-(dimethylamino)-2-oxoethyl)-6-(4-methyl-5-oxo-4,5-dihydro-1,2,4-oxadiazol-3-yl)-1H-indol-2-yl)-N,N-dimethylbenzamide)
CDIPT (Cytidine Diphosphate Diglycerides)
EIF3B, ODC1, TIA1, TNF (Pentanoic Acids)
POLB (nervonic acid; A tetracosenoic acid having a cis-double bond at position 15. (Chemical Entities of Biological Interest Ontology, CHEBI_44247))
GPX5 (Testicular Hormones)
GRM5, MAP2 (azetidine-2,4-dicarboxylic acid)
RHOA, RHOB (cytotoxic necrotizing factor type 1)
PROC (aspartyl-alanyl-histidyl-lysine)
F2, NCS1 (phosphatidylinositol 4-phosphate; A phosphatidylinositol monophosphate carrying the phosphate group at the 4-position. (Chemical Entities of Biological Interest Ontology, CHEBI_37530))
HEPHL1, TF (ammonium ferric sulfate)
CGB3, PPARG (diphenyltin chloride)
MKI67, PCNA (Proliferating Cell Nuclear Antigen)
TRPV1 (N-(7-hydroxy-5,6,7,8-tetrahydronaphthalen-1-yl)-3-(2-(piperidin-1-yl)-6-(trifluoromethyl)pyridin-3-yl)acrylamide)
HGF (N-(2-fluoro-4-((2-(4-(4-methylpiperazin-1-yl)piperidin-1-yl)carbonylaminopyridin-4-yl)oxy)phenyl)-N'-(4-fluorophenyl)cyclopropane-1,1-dicarboxamide)
BBOX1 (gamma-butyrobetaine)
IFNG, IL4 (alpha-galactosylceramide)
ABCB11 (tipranavir; A pyridine-2-sulfonamide substituted at C-5 by a trifluoromethyl group and at the sulfonamide nitrogen by a dihydropyrone-containing m-tolyl substituent. It is an HIV-1 protease inhibitor. (Chemical Entities of Biological Interest Ontology, CHEBI_63628))
IL4 (4-(4-(bis(4-fluorophenyl)methyl)piperazin-1-ylbut-2-enyloxy)acetic acid)
TP53 (2-amino-4,6-dinitrotoluene; An amino-nitrotoluene that is 4,6-dinitrotoluene substituted at position 2 by an amino group. (Chemical Entities of Biological Interest Ontology, CHEBI_19452))
ADIPOQ (amlodipine, atorvastatin drug combination)
VDR (1,25-dihydroxy-16-ene-vitamin D3)
COMT (3-O-methylgallic acid; A member of the class of benzoic acids that is gallic acid in which the phenolic hydroxy group at position 3 is converted to the corresponding methyl ether. (Chemical Entities of Biological Interest Ontology, CHEBI_28647))
INS (Coumaric Acids)
CNR2 (JWH-073)
RXRA, RXRB, RXRG (2-hydroxyphytanic acid; An alpha-hydroxy fatty acid formed from phytanic acid by bacterial cytochrome P450; and also formed in human peroxisomal disorders. (Chemical Entities of Biological Interest Ontology, CHEBI_37258))
